Organism: Homo sapiens
Source: SynGO expert annotations, shown on human orthologs

Genes annotated directly (2):
- VAPA (VAMP associated protein A): (Intact tissue, Antibody, Electron Microscopy, Confocal) PMID 12160747
- VAPB (VAMP associated protein B and C): (Intact tissue, Antibody, Electron Microscopy, Confocal) PMID 12160747

Further genes annotated to more specific terms (4):
NEFL, FAM107A, ACTG1, NEFM

Synaptic term: presynaptic cytoskeleton
Identifier: GO:0099569
Parent terms: under presynapse
Child terms with annotated genes: presynaptic intermediate filament cytoskeleton (2); presynaptic actin cytoskeleton (2)
